Organism: Homo sapiens
Source: miEAA, miRTarBase mature

microRNAs (1):
hsa-miR-92a-3p

microRNA set: HELQ
